Organism: Caenorhabditis elegans
Source: WormEnrichr library GO Cellular Component GeneRIF
Set type: genes linked to the term through PubMed papers that mention both

Genes (62):
air-1, ajm-1, apr-1, cdk-1, chc-1, che-10, cki-2, cyb-1, dhc-1, dhc-3, dnc-1, eat-16, efa-6, fzr-1, gpa-16, grdn-1, gsp-1, gsp-2, ima-2, imb-1, klp-15, klp-16, klp-18, klp-19, let-711,
let-92, lin-23, lin-41, mdf-1, moe-3, nmy-2, npp-3, oma-1, oma-2, paa-1, pam-1, par-3, par-4, par-6, pig-1, pptr-2, rsa-1, rsa-2, sas-4, sas-5, sas-6, sas-7, sel-10, spd-1, spd-2,
spd-5, spdl-1, sun-1, sys-1, tac-1, tbg-1, tpxl-1, txdc-9, ubxn-2, zyg-1, zyg-8, zyg-9

Gene set: microtubule organizing center (GO:0005815)
